# PIK3CG (phosphatidylinositol-4,5-bisphosphate 3-kinase catalytic subunit gamma)

Organism: Homo sapiens
Source: KEA3, STRING.bind library
Content: physical partners from STRING

Interacting proteins (153):
PDGFA, SUPT20H, KRAS, PIP5KL1, PLCG1, PIK3C2A, PIK3C2G, PTEN, GNG13, GNG7, RAD50, PIP4K2C, GRAP2, GNB1, RAC3, PIP5K1B, PIK3R6, SHC1, PLCH2, PLCB2, LAT, INPP5E, GAK, GNG10, RIPK4,
YWHAG, CHN2, INSRR, PLCG2, RHOA, SUPT3H, PIK3R5, DNAJC6, TELO2, HRAS, ATG13, PIK3CB, FLT1, GNG8, ITSN1, RHOG, MEAF6, GNG5, IGBP1, PDPK1, INSR, ATM, AKT1, PIK3C3, PTCH1,
INPPL1, GNB3, YWHAZ, SLF1, KDR, PIK3R3, PLCD4, WRN, PIK3R4, FLT4, TPTE2, CBL, PLCB1, AKT3, BECN1, PLCD3, OCRL, TNS1, PIK3R1, NRAS, PIK3CD, NRBF2, RHOB, GRAPL, PIP5K1A,
CLEC7A, GNG2, ETF1, GNG12, WDR38, PTPN11, PLCL2, TAF10, GAB1, RHOC, AKT2, GRAP, GNB5, CDC42, GNB2, IRS2, RAC2, RAC1, RPTOR, PIP4K2B, XRCC6, MAPKAP1, LONRF2, TAF12, MRGBP,
IRS1, SOS1, SYNJ2, ITSN2, PIK3CA, INPP5B, TPTE, SYNJ1, YWHAE, MLST8, TNS3, ATG14, GNGT2, TRAF6, YWHAH, GNB4, PLCL1, VAC14, RAD1, CD40, A1BG-AS1, YWHAB, CD40LG, FANCM, PLCH1,
PIP4K2A, DMAP1, GRB2, RICTOR, RNASEL, BARD1, PLCB3, TNS2, IGF1R, PLCB4, AKT1S1, GNG11, PLCD1, PLCE1, YWHAQ, PIK3C2B, PIK3R2, CHN1, PDE3B, CBLB, INPP5D, GNG4, TADA3, PLCZ1, GNGT1,
PIP5K1C, TTI1, GNG3
